Ullrich congenital muscular dystrophy 1B
Xenopus tropicalis, Alliance of Genome Resources disease annotations

An Ullrich congenital muscular dystrophy characterized by generalized muscle weakness and striking hypermobility of distal joints in conjunction with variable contractures of more proximal joints and normal intelligence that has material basis in homozygous, compound heterozygous, or heterozygous mutation in the COL6A2 gene on chromosome 21q22.

Identifier: DOID:0060942
Synonyms: UCMD1B
Parent terms: is a Ullrich congenital muscular dystrophy
Evidence codes: IEA electronic annotation

Associated genes (1):
- col6a2 (collagen, type VI, alpha 2): implicated via orthology, IEA based on COL6A2 (Hsa)
